Organism: Homo sapiens
Source: Harmonizome dataset GeneRIF Biological Term Annotations
Set type: biological term
Association: gene-biological term associations from literature-supported statements describing functions of genes
Measurement: association by literature curation

Genes (7):
ICAM1, MMP14, CXCL10, SDC1, SNAI1, EZR, IL32

Gene set: scc9
